Gene list: atrophic
Species: Homo sapiens
Database: Harmonizome dataset GeneRIF Biological Term Annotations
Set type: biological term
Association: gene-biological term associations from literature-supported statements describing functions of genes
Measurement: association by literature curation

Genes (67):
- ACE (angiotensin I converting enzyme)
- ADA (adenosine deaminase)
- APOE (apolipoprotein E)
- APP (amyloid beta precursor protein)
- AREG (amphiregulin)
- ARMS2 (age-related maculopathy susceptibility 2)
- BAX (BCL2 associated X, apoptosis regulator)
- BCL2 (BCL2 apoptosis regulator)
- CD27 (CD27 molecule)
- CD38 (CD38 molecule)
- CDH2 (cadherin 2)
- CDX1 (caudal type homeobox 1)
- CDX2 (caudal type homeobox 2)
- CFH (complement factor H)
- COL17A1 (collagen type XVII alpha 1 chain)
- COL1A1 (collagen type I alpha 1 chain)
- CTNNB1 (catenin beta 1)
- CYGB (cytoglobin)
- ERCC4 (ERCC excision repair 4, endonuclease catalytic subunit)
- ESR2 (estrogen receptor 2)
- ESRRA (estrogen related receptor alpha)
- ESRRG (estrogen related receptor gamma)
- FAS (Fas cell surface death receptor)
- FASLG (Fas ligand)
- FBXO32 (F-box protein 32)
- GHRL (ghrelin and obestatin prepropeptide)
- HIF1A (hypoxia inducible factor 1 subunit alpha)
- HLA-DQB1 (major histocompatibility complex, class II, DQ beta 1)
- HLA-DRB1 (major histocompatibility complex, class II, DR beta 1)
- ICAM1 (intercellular adhesion molecule 1)
- IL11 (interleukin 11)
- IL1B (interleukin 1 beta)
- IL1RN (interleukin 1 receptor antagonist)
- IL4R (interleukin 4 receptor)
- INPP4B (inositol polyphosphate-4-phosphatase type II B)
- KDR (kinase insert domain receptor)
- MMP14 (matrix metallopeptidase 14)
- MMP2 (matrix metallopeptidase 2)
- MMP9 (matrix metallopeptidase 9)
- MUC1 (mucin 1, cell surface associated)
- MUC2 (mucin 2, oligomeric mucus/gel-forming)
- MUC5B (mucin 5B, oligomeric mucus/gel-forming)
- MUC6 (mucin 6, oligomeric mucus/gel-forming (gene/pseudogene))
- NKX3-1 (NK3 homeobox 1)
- NOD1 (nucleotide binding oligomerization domain containing 1)
- NOS2 (nitric oxide synthase 2)
- OGG1 (8-oxoguanine DNA glycosylase)
- PCNA (proliferating cell nuclear antigen)
- PDGFB (platelet derived growth factor subunit B)
- PGA3 (pepsinogen A3)
- PGC (progastricsin)
- POU5F1 (POU class 5 homeobox 1)
- PTEN (phosphatase and tensin homolog)
- PTPN11 (protein tyrosine phosphatase non-receptor type 11)
- RPGR (retinitis pigmentosa GTPase regulator)
- RUNX3 (RUNX family transcription factor 3)
- RXRA (retinoid X receptor alpha)
- RXRG (retinoid X receptor gamma)
- SHH (sonic hedgehog signaling molecule)
- TFF2 (trefoil factor 2)
- TFF3 (trefoil factor 3)
- TGFA (transforming growth factor alpha)
- TGFB1 (transforming growth factor beta 1)
- TNF (tumor necrosis factor)
- TOP2A (DNA topoisomerase II alpha)
- TP53 (tumor protein p53)
- VEGFA (vascular endothelial growth factor A)
